Adenocarcinoma, Endometrial
Homo sapiens, miEAA, HMDD precursor

microRNAs (28):
hsa-mir-103a-1 hsa-mir-103a-2 hsa-mir-106a hsa-mir-10b hsa-mir-145 hsa-mir-151a hsa-mir-152 hsa-mir-155 hsa-mir-182 hsa-mir-183 hsa-mir-193b hsa-mir-194-1 hsa-mir-194-2 hsa-mir-200a hsa-mir-200b hsa-mir-200c hsa-mir-203a hsa-mir-204 hsa-mir-205 hsa-mir-210 hsa-mir-223 hsa-mir-34b hsa-mir-410 hsa-mir-429 hsa-mir-449a
hsa-mir-449b hsa-mir-95 hsa-mir-99b
